Organism: Homo sapiens
Source: Harmonizome dataset Rummagene Transcription Factor Associations 2026
Set type: transcription factor
Association: gene-transcription factor associations from automated text-mining of biomedical literature
Measurement: association by text-mining

Genes (17):
- ADRB2 (adrenoceptor beta 2)
- AR (androgen receptor)
- CAMSAP2 (calmodulin regulated spectrin associated protein family member 2)
- CDK2 (cyclin dependent kinase 2)
- ESR1 (estrogen receptor 1)
- ESR2 (estrogen receptor 2)
- GSK3B (glycogen synthase kinase 3 beta)
- HSP90AB1 (heat shock protein 90 alpha family class B member 1)
- MAPK14 (mitogen-activated protein kinase 14)
- NCOA2 (nuclear receptor coactivator 2)
- NOS2 (nitric oxide synthase 2)
- PPARG (peroxisome proliferator activated receptor gamma)
- PRSS1 (serine protease 1)
- PTGS1 (prostaglandin-endoperoxide synthase 1)
- PTGS2 (prostaglandin-endoperoxide synthase 2)
- RXRA (retinoid X receptor alpha)
- SCN5A (sodium voltage-gated channel alpha subunit 5)

Gene set: PMC11481653-mmc33.pdf-103-PPARG_PPARG
Study: PMC11481653
